GO term: L-asparagine transmembrane transporter activity
Species: Rattus norvegicus
Database: Gene Ontology annotations
Description: Enables the transfer of L-asparagine from one side of a membrane to the other. L-asparagine is the L-enantiomer of alpha-aminosuccinamic acid.
Identifier: GO:0015182
Parent terms: is a neutral L-amino acid transmembrane transporter activity; is a L-amino acid transmembrane transporter activity
Child terms with annotated genes: L-asparagine, sodium:proton antiporter activity (2); L-asparagine:sodium symporter activity (5)
Aspect: molecular function
Evidence codes: IBA biological aspect of ancestor; IDA direct assay; IEA electronic annotation; ISO sequence orthology; ISS sequence or structural similarity

Genes annotated directly (4):
- Slc38a3 (solute carrier family 38, member 3): enables, IDA PMID:10619430; IDA PMID:10823827; IBA; IEA; 1 more
- Slc38a5 (solute carrier family 38, member 5): enables, ISO
- Slc38a7 (solute carrier family 38, member 7): enables, IBA
- Slc38a9 (solute carrier family 38, member 9): enables, ISS; ISO

Further genes annotated to more specific terms (4):
Slc38a1, Slc38a2, Slc38a4, Slc6a15
